negative regulation of cytoplasmic translation (GO:2000766)
Mus musculus, miEAA, GO Annotations indirect mature

microRNAs (43):
mmu-miR-185-5p, mmu-miR-340-5p, mmu-miR-495-3p, mmu-miR-466l-3p, mmu-miR-181a-5p, mmu-miR-466l-5p, mmu-miR-363-3p, mmu-miR-190a-5p, mmu-miR-15a-5p, mmu-miR-466d-5p, mmu-miR-25-3p, mmu-miR-30e-5p, mmu-miR-1964-5p, mmu-miR-367-3p, mmu-miR-324-3p, mmu-miR-466k, mmu-miR-92a-3p, mmu-miR-206-3p, mmu-miR-129-5p, mmu-miR-17-5p, mmu-miR-3473a, mmu-miR-425-5p, mmu-miR-694, mmu-miR-301b-3p, mmu-miR-466i-5p,
mmu-miR-9-5p, mmu-miR-541-5p, mmu-miR-1931, mmu-miR-136-5p, mmu-miR-149-5p, mmu-miR-882, mmu-miR-362-5p, mmu-let-7b-5p, mmu-miR-297a-5p, mmu-miR-758-3p, mmu-miR-1192, mmu-miR-26a-5p, mmu-miR-5114, mmu-miR-1a-3p, mmu-miR-32-5p, mmu-miR-223-3p, mmu-miR-679-3p, mmu-miR-92b-3p
